C5orf22 (Homo sapiens): relations recorded in curated interaction databases

C5orf22 interacts with ACBD5 (BioGRID) [PMID 34079125]; CCAR1 (BioGRID) [PMID 35831314]; CDC14B (BioGRID) [PMID 33961781]; COPB1 (BioGRID) [PMID 35831314]; CTAG2 (BioGRID) [PMID 33961781]; CUL3 (BioGRID) [PMID 35563538]; DDIT4L (IntAct/BioGRID) [PMID 32296183]; DEF8 (IntAct/BioGRID) [PMID 28514442]; DRG2 (BioGRID) [PMID 35831314]; DUSP10 (BioGRID) [PMID 28675297]; E2F4 (BIND) [PMID 11799066]; ELAVL1 (BioGRID) [PMID 19322201]; ELOF1 (IntAct/BioGRID/HPRD) [PMID 16189514, 32296183]; FBXO32 (BioGRID) [PMID 33462405]; FOXE3 (BioGRID) [PMID 33961781]; HNF4A (BIND) [PMID 14988562]; HSP90AB1 (BioGRID) [PMID 35831314]; NOBOX (BioGRID) [PMID 33961781]; NOL9 (BioGRID) [PMID 33961781]; OSM (IntAct/BioGRID) [PMID 26186194, 28514442, 33961781]; PQBP1 (BioGRID) [PMID 33961781]; RECQL4 (BioGRID) [PMID 29229926]; SP110 (BioGRID) [PMID 31753913]; SPON1 (BioGRID) [PMID 33961781]; SURF2 (IntAct/BioGRID) [PMID 26186194, 28514442, 33961781].
C5orf22 interacts with TRIM67 (BioGRID) [PMID 36215168]; WBP11 (IntAct/BioGRID/HPRD) [PMID 16189514, 28514442, 32296183, 33961781]; ZPR1 (BioGRID) [PMID 35831314].